microRNA set: complement component C3a binding (GO:0001850)
Species: Mus musculus
Database: miEAA, GO Annotations indirect mature

microRNAs (9):
mmu-miR-1194, mmu-miR-1912-3p, mmu-miR-1933-3p, mmu-miR-3074-2-3p, mmu-miR-3097-3p, mmu-miR-431-5p, mmu-miR-669e-5p, mmu-miR-717, mmu-miR-802-5p
